Organism: Mus musculus
Source: Gene Ontology annotations
Aspect: biological process
Evidence codes: IBA biological aspect of ancestor; IDA direct assay; IEA electronic annotation; IMP mutant phenotype; ISO sequence orthology

Genes annotated directly (14):
- Atp1a3 (ATPase, Na+/K+ transporting, alpha 3 polypeptide): involved in, IDA (occurs in cardiac muscle cell) PMID:19376779; IBA; ISO
- Chp1 (calcineurin-like EF hand protein 1): involved in, IEA; ISO
- Il1a (interleukin 1 alpha): acts upstream of or within, IDA PMID:19766171
- Nr3c2 (nuclear receptor subfamily 3, group C, member 2): acts upstream of or within, IMP PMID:9689096
- Scnn1a (sodium channel, nonvoltage-gated 1 alpha): involved in, IDA PMID:15096495; ISO; IEA
- Scnn1b (sodium channel, nonvoltage-gated 1 beta): involved in, IDA PMID:15096495; ISO; IEA
- Scnn1g (sodium channel, nonvoltage-gated 1 gamma): involved in, IDA PMID:15096495; ISO; IEA
- Slc12a2 (solute carrier family 12, member 2): acts upstream of or within, IMP (occurs in astrocyte of the cerebral cortex; occurs in cerebral cortex) PMID:11940530
- Slc1a3 (solute carrier family 1 (glial high affinity glutamate transporter), member 3): acts upstream of or within, IMP PMID:19766171
- Slc9a1 (solute carrier family 9 (sodium/hydrogen exchanger), member 1): involved in, IEA; ISO
- Spp1 (secreted phosphoprotein 1): acts upstream of or within, IMP PMID:17898038
- Tesc (tescalcin): acts upstream of or within, ISO PMID:11696366
- Tmprss3 (transmembrane protease, serine 3): acts upstream of or within, ISO PMID:12393794
- Umod (uromodulin): acts upstream of or within, IMP PMID:17898038

Genes annotated directly: involved in, ISO (5):
Agt Agtr2 Sgk1 Slc8a1 Slc9a3

Genes annotated directly: involved in, IBA; IEA; ISO (5):
- Atp1a1 (ATPase, Na+/K+ transporting, alpha 1 polypeptide)
- Atp1a2 (ATPase, Na+/K+ transporting, alpha 2 polypeptide)
- Atp1b1 (ATPase, Na+/K+ transporting, beta 1 polypeptide)
- Atp1b2 (ATPase, Na+/K+ transporting, beta 2 polypeptide)
- Atp1b3 (ATPase, Na+/K+ transporting, beta 3 polypeptide)

Genes annotated directly: involved in, IBA (4):
- Atp12a (ATPase, H+/K+ transporting, nongastric, alpha polypeptide)
- Atp1a4 (ATPase, Na+/K+ transporting, alpha 4 polypeptide)
- Atp4a (ATPase, H+/K+ exchanging, gastric, alpha polypeptide)
- Atp4b (ATPase, H+/K+ exchanging, beta polypeptide)

Complexes and other annotated entities (1):
- Amiloride-sensitive sodium channel complex, alpha-beta-gamma: involved in, IDA PMID:15096495

GO term: intracellular sodium ion homeostasis
A homeostatic process involved in the maintenance of a steady state level of sodium ions within a cell.
Identifier: GO:0006883
Synonyms: cellular sodium ion homeostasis
Parent terms: is a intracellular monoatomic cation homeostasis; is a sodium ion homeostasis
